Organism: Mus musculus
Source: Gene Ontology annotations
Aspect: molecular function
Evidence codes: IBA biological aspect of ancestor; IDA direct assay; IEA electronic annotation; ISO sequence orthology

Genes annotated directly (2):
- Large1 (LARGE xylosyl- and glucuronyltransferase 1): enables, IDA PMID:23125099; IDA PMID:23135544; IDA PMID:25138275; IBA; 2 more
- Large2 (LARGE xylosyl- and glucuronyltransferase 2): enables, IDA PMID:23125099; IDA PMID:23135544; IDA PMID:25138275; IBA; 1 more

Further genes annotated to more specific terms (11):
Gxylt1, Gxylt2, Poglut1, Poglut2, Poglut3, Rxylt1, Ugt3a1, Ugt3a2, Xxylt1, Xylt1, Xylt2

GO term: xylosyltransferase activity
Catalysis of the transfer of a xylosyl group to an acceptor molecule, typically another carbohydrate or a lipid.
Identifier: GO:0042285
Parent terms: is a pentosyltransferase activity
Child terms with annotated genes: UDP-xylosyltransferase activity (11)
